Organism: Xenopus tropicalis
Source: Gene Ontology annotations
Aspect: cellular component
Evidence codes: IBA biological aspect of ancestor

Genes annotated directly (2):
- rab14 (RAB14, member RAS oncogene family): is active in, IBA
- rab4b (RAB4B member RAS oncogene family): is active in, IBA

GO term: insulin-responsive compartment
A small membrane-bounded vesicle that releases its contents by exocytosis in response to insulin stimulation; the contents are enriched in GLUT4, IRAP and VAMP2.
Identifier: GO:0032593
Synonyms: GLUT4 storage compartment
Parent terms: is a secretory granule
